Organism: Homo sapiens
Source: miEAA, miRBase Seed family mature

microRNAs (1):
- hsa-miR-4318

microRNA set: ACUGUGG
